Organism: Homo sapiens
Source: Human Phenotype Ontology gene annotations

Genes with this phenotype in their diseases (19):
- BAP1 (BRCA1 associated deubiquitinase 1): Kury-Isidor syndrome (OMIM:619762, 2/11)
- BUB1B (BUB1 mitotic checkpoint serine/threonine kinase B): mosaic variegated aneuploidy syndrome 1 (OMIM:257300)
- CHRNG (cholinergic receptor nicotinic gamma subunit): autosomal recessive multiple pterygium syndrome (OMIM:265000, 1/3)
- COL13A1 (collagen type XIII alpha 1 chain): Synaptic congenital myasthenic syndrome (ORPHA:98915, very rare)
- COLQ (collagen like tail subunit of asymmetric acetylcholinesterase): Synaptic congenital myasthenic syndrome (ORPHA:98915, very rare)
- DVL1 (dishevelled segment polarity protein 1): autosomal dominant Robinow syndrome 2 (OMIM:616331, 10/10); autosomal dominant Robinow syndrome 1 (OMIM:180700)
- DVL3 (dishevelled segment polarity protein 3): autosomal dominant Robinow syndrome 3 (OMIM:616894, 1/4)
- ERCC2 (ERCC excision repair 2, TFIIH core complex helicase subunit): trichothiodystrophy 1, photosensitive (OMIM:601675)
- GTPBP2 (GTP binding protein 2): Jaberi-Elahi syndrome (OMIM:617988, 1/1)
- KIF7 (kinesin family member 7): acrocallosal syndrome (OMIM:200990); Macrocephaly with Multiple Epiphyseal Dysplasia and Distinctive Facies (OMIM:607131, 4/5); Multiple epiphyseal dysplasia-macrocephaly-facial dysmorphism syndrome (ORPHA:166024, very frequent)
- LAMB2 (laminin subunit beta 2): Synaptic congenital myasthenic syndrome (ORPHA:98915, very rare)
- NCAPG2 (non-SMC condensin II complex subunit G2): Khan-Khan-Katsanis syndrome (OMIM:618460, 1/2)
- NXN (nucleoredoxin): robinow syndrome, autosomal recessive 2 (OMIM:618529, 3/3)
- PIGA (phosphatidylinositol glycan anchor biosynthesis class A): multiple congenital anomalies-hypotonia-seizures syndrome 2 (OMIM:300868)
- PPP1CB (protein phosphatase 1 catalytic subunit beta): Noonan syndrome-like disorder with loose anagen hair 2 (OMIM:617506, 2/8)
- ROR2 (ROR family WNT receptor 2): autosomal recessive Robinow syndrome (OMIM:268310, 17/24)
- SCN4A (sodium voltage-gated channel alpha subunit 4): congenital myopathy 22B (OMIM:620369, 1/10)
- TFAP2B (transcription factor AP-2 beta): Char syndrome (ORPHA:46627, very frequent); Char syndrome (OMIM:169100)
- WNT5A (Wnt family member 5A): autosomal dominant Robinow syndrome 1 (OMIM:180700)

Further genes annotated to more specific terms (3):
- INPP5E (inositol polyphosphate-5-phosphatase E)
- SNRPN (small nuclear ribonucleoprotein polypeptide N)
- RNU4-2 (RNA, U4 small nuclear 2)

Phenotype: Triangular mouth
The presence of a triangular form of the mouth.
Identifier: HP:0000207
Synonyms: Triangular shaped mouth; Triangular shaped oral aperture
Parent terms: is a Abnormality of mouth shape
Child terms with annotated genes: Triangular-shaped open mouth (3)
